Organism: Homo sapiens
Source: ChEA3 tissue library, endocrine glands
Content: genes co-expressed with the factor in samples of this tissue

Co-expressed genes (300):
USP8, ZNF26, PLEKHA3, CACNA1A, SCYL3, DPP6, ZNF688, KAT7, PDGFA, ANKS1B, GFOD1, BTBD7P1, ZNF302, STK31, PPM1K, NCALD, AC006509.7, RASGEF1B, MARCHF6, AC000367.1, RNF168, HEPACAM, ST8SIA1, MYADML, LYPD4,
RPSAP48, NOX4, DPPA3, GPM6A, HNRNPA1P54, GPR83, MIXL1, ATAD3C, MARVELD2, TTC17, CLDN11, PCDHGA10, ZNG1E, SPATA4, UBTFL11, B3GAT2, CARMIL1, PHACTR1, BTN3A2, RP11-113I24.1, HMGN1P14, APOOL, SLC25A48, SLC3A1, SINHCAFP3,
PLAG1, BMPR1B, ESRRB, GPM6B, DIS3L, CARD8, RBFOX3, TNFSF13B, RPS6KA6, RP11-680E19.1, NR6A1, GMFB, KLRK1, MOGAT3, CYP2C19, PLD5, TCL1B, NOG, HNF4A, FGF23, NEUROD2, KCNJ15, KHDC3L, SLC2A4, RAD52,
GPR85, PRRG3, RPL12P13, RAD54L2, TEX11, DNAJB5P1, LMOD3, LPAR4, RP13-93L13.2, CHST5, CD47, GPLD1, INO80C, SCIN, SRGAP1, SLFN12L, EEF1A1P31, TTC28, KLLN, ARHGEF26, FGF8, GDPGP1, SEPTIN12, LCMT2, DNMT3A,
DAW1, RP3-499B10.3, SENP5, PPM1N, ADAMTS4, RPL23AP15, DDX4, EFNA5, EML6, PDCD4, HS3ST1, PARD6B, RP11-462B18.1, VRK3, PAN3, GRM3, RP11-38O23.4, FZD7, SP100, ARID5B, GJD2, KCNJ3, CELF4, AC111200.2, AC073055.2,
SNX31, MTHFD2P1, RP11-324H7.1, SLC60A2P1, PRRT2, CEP43, RP11-43P5.1, SENP7, CFAP251, SCGB2A2, RP11-312J18.5, RP11-44M6.3, CCDC170, MAFF, RPGRIP1, MSR1, DPPA4, SLITRK2, MYO15A, AC005086.2, AL353898.1, RP1-34L19.1, EMP2, NMD3, MACC1,
MTND4P6, LRRC69, ZBTB8A, S100PBP, RRN3P3, FAM124A, LIPH, BTBD9, SENP2, CDIN1, TCL1A, PAX5, RSKR, KNL1, DNAH3, ZNF347, KCNJ2, MORN3, ANKRD1, GBP1P1, BUB1B, BCL11A, APOBEC3D, CNKSR2, RP11-354K4.1,
ITPRIPL1, TTC39C, BUB3P1, SIX3, BCDIN3D, LPIN3, NOVA1, TTPAL, MAST4, IL5RA, RP11-473P24.2, CTD-2521M24.4, GPR35, RNF152, NANOG, CPEB1, BACH2, ERCC4, ZNF268, HIF3A, RNF122, PCDH9, CNDP1, SHOX, AK9,
NPM1P40, ARID3A, ARHGAP42P5, THRB, SYCP3, GRIN2A, SP110, GTF2IP13, TFAP4, UBE2N, RP11-694O4.1, KCNMB1, UBE2D4, SYT14, WIPF3, PTGR3, NABP1, MYOG, ZNF570, ZNF462, ZNF506, RP13-492C18.2, TTC7B, PCDHB1, ATP5F1EP2,
GANC, ZNF397, RHOXF2B, C10orf67, C3orf70, RNASEH2B, TADA2A, SLC30A4, TUBB8, ZBTB25, CACNA1D, NDUFV3, B3GNT7, GRIN3B, SFI1, PIAS2, KLF17, IL1RAPL1, RP11-628J14.1, LRTM1, SSH1, MARCKSL1P2, NKX3-1, RBM46, USP9YP3,
RPGRIP1L, RP11-111M22.2, CRX, SCLY, RAB12, PGBD4, PHC3, NEGR1, MGA, CPAP, SLITRK5, CICP27, METTL2A, CLPS, LRRC4C, CDH19, SCRG1, AFMID, HYCC2, MYO3B, MLLT3, RBM22P2, OPHN1, HS3ST3B1, MAEL,
AC008686.1, TPH1, SCAI, DCD, ZNF121, SMIM31, DNAH12, RP11-9J18.1, C14orf39, SPIB, MS4A10, CRB1, FAM76A, CLDN18, SLC7A14, RP11-93O17.2, RP11-339B9.1, BPNT1, PSMC1P11, RP11-252A24.2, KCNB1, MORC2, RP11-346D6.4, ME2, RHOXF2

Transcription factor: FOXP1 (forkhead box P1)
